Organism: Homo sapiens
Source: Human Phenotype Ontology gene annotations

Genes with this phenotype in their diseases (35):
- AARS1 (alanyl-tRNA synthetase 1): Trichothiodystrophy (ORPHA:33364, occasional)
- AP1B1 (adaptor related protein complex 1 subunit beta 1): ichthyosiform erythroderma, corneal involvement, and hearing loss (OMIM:242150)
- ATP2A2 (ATPase sarcoplasmic/endoplasmic reticulum Ca2+ transporting 2): Darier disease (ORPHA:218, frequent)
- ATP6V0A2 (ATPase H+ transporting V0 subunit a2): wrinkly skin syndrome (OMIM:278250)
- CAMK2G (calcium/calmodulin dependent protein kinase II gamma): intellectual developmental disorder 59 (OMIM:618522, very rare)
- CARS1 (cysteinyl-tRNA synthetase 1): Trichothiodystrophy (ORPHA:33364, occasional)
- COL17A1 (collagen type XVII alpha 1 chain): junctional epidermolysis bullosa, non-Herlitz type (OMIM:226650)
- COL7A1 (collagen type VII alpha 1 chain): Localized dystrophic epidermolysis bullosa, nails only (ORPHA:158676, very frequent)
- DBR1 (debranching RNA lariats 1): Trichothiodystrophy (ORPHA:33364, occasional)
- DLX3 (distal-less homeobox 3): tricho-dento-osseous syndrome (OMIM:190320); Tricho-dento-osseous syndrome (ORPHA:3352, frequent)
- DSP (desmoplakin): cardiomyopathy, dilated, with wooly hair, keratoderma, and tooth agenesis (OMIM:615821, occasional)
- EFNB1 (ephrin B1): craniofrontonasal syndrome (OMIM:304110)
- ERCC2 (ERCC excision repair 2, TFIIH core complex helicase subunit): Trichothiodystrophy (ORPHA:33364, occasional); trichothiodystrophy 1, photosensitive (OMIM:601675)
- ERCC3 (ERCC excision repair 3, TFIIH core complex helicase subunit): Trichothiodystrophy (ORPHA:33364, occasional)
- FOSL2 (FOS like 2, AP-1 transcription factor subunit): aplasia cutis-enamel dysplasia syndrome (OMIM:620789, 1/11)
- FTL (ferritin light chain): Genetic hyperferritinemia without iron overload (ORPHA:254704, occasional)
- GJA1 (gap junction protein alpha 1): oculodentodigital dysplasia (OMIM:164200)
- GTF2E2 (general transcription factor IIE subunit 2): Trichothiodystrophy (ORPHA:33364, occasional)
- GTF2H5 (general transcription factor IIH subunit 5): Trichothiodystrophy (ORPHA:33364, occasional)
- HEPHL1 (hephaestin like 1): pili torti-developmental delay-neurological abnormalities syndrome (OMIM:261990, 1/1)
- HRAS (HRas proto-oncogene, GTPase): Costello syndrome (OMIM:218040)
- ITPR3 (inositol 1,4,5-trisphosphate receptor type 3): immunodeficiency 133 (OMIM:621254, 1/1)
- KRT14 (keratin 14): Naegeli-Franceschetti-Jadassohn syndrome (OMIM:161000); Naegeli-Franceschetti-Jadassohn syndrome (ORPHA:69087, frequent)
- LAMB3 (laminin subunit beta 3): junctional epidermolysis bullosa, non-Herlitz type (OMIM:226650)
- LMNA (lamin A/C): Atypical Werner syndrome (ORPHA:79474, very frequent)
- MPLKIP (M-phase specific PLK1 interacting protein): Trichothiodystrophy (ORPHA:33364, occasional)
- MSX1 (msh homeobox 1): Hypodontia-dysplasia of nails syndrome (ORPHA:2228, very frequent)
- PRKD1 (protein kinase D1): congenital heart defects and ectodermal dysplasia (OMIM:617364, 1/3)
- RNF113A (ring finger protein 113A): Trichothiodystrophy (ORPHA:33364, occasional)
- SIN3A (SIN3 transcription regulator family member A): SIN3-related intellectual disability syndrome due to a point mutation (ORPHA:500166, occasional); chromosome 15q24 deletion syndrome (OMIM:613406, 1/9)
- SIN3B (SIN3 transcription regulator family member B): SIN3-related intellectual disability syndrome due to a point mutation (ORPHA:500166, occasional)
- SLURP1 (secreted LY6/PLAUR domain containing 1): mal de Meleda (OMIM:248300)
- SMARCD2 (SWI/SNF related BAF chromatin remodeling complex subunit D2): specific granule deficiency 2 (OMIM:617475, 1/3)
- TARS1 (threonyl-tRNA synthetase 1): Trichothiodystrophy (ORPHA:33364, occasional)
- TRPS1 (transcriptional repressor GATA binding 1): Trichorhinophalangeal syndrome type 1 (ORPHA:77258, frequent)

Phenotype: Fragile nails
Nails that easily break.
Identifier: HP:0001808
Synonyms: Brittle nails
Parent terms: is a Abnormal nail morphology
